CUBN
Homo sapiens, Harmonizome dataset Pathway Commons Protein-Protein Interactions

cubilin (intrinsic factor-cobalamin receptor). Cubilin (CUBN) acts as a receptor for intrinsic factor-vitamin B12 complexes. The role of receptor is supported by the presence of 27 CUB domains. Cubulin is located within the epithelium of intestine and kidney. Mutations in CUBN may play a role in autosomal recessive megaloblastic anemia. [provided by RefSeq, Jul 2008] (NCBI Entrez Gene Database, 8029)

Link: http://www.ncbi.nlm.nih.gov/gene/8029
Set type: interacting protein
Association: protein-protein associations from low-throughput or high-throughput protein-protein interaction data
Measurement: association by data aggregation

Genes (13):
CBL, SCGB1A1, LGMN, PID1, CBLIF, TF, LRP1, GC, BRCA1, RRP1B, ALB, LGALS3, LRP2
